Organism: Dictyostelium discoideum
Source: Gene Ontology annotations
Aspect: biological process
Evidence codes: IMP mutant phenotype

Genes annotated directly (1):
- svkA (STE20 family protein kinase): acts upstream of or within, IMP PMID:18042625

GO term: positive regulation of mitotic cytokinetic process
Any process that activates or increases the frequency, rate or extent of mitotic cytokinetic process.
Identifier: GO:1903438
Synonyms: up regulation of mitotic cytokinetic process; up-regulation of mitotic cytokinetic process; upregulation of mitotic cytokinetic process
Parent terms: is a regulation of mitotic cytokinetic process; is a positive regulation of mitotic cytokinesis
Regulates: positively regulates mitotic cytokinetic process
